Disease: biotinidase deficiency
Species: Homo sapiens
Database: Alliance of Genome Resources disease annotations
Description: A multiple carboxylase deficiency that involves a deficiency in biotinidase as the body is not able to use biotin and results in biotin deficiency, and has material basis in homozygous or compound heterozygous mutation in the BTD gene on chromosome 3p25.
Identifier: DOID:856
Synonyms: biotinidase deficiencies; BTD deficiencies; BTD deficiency; BTD-RELATED CONDITION; deficiency of biotinidase; juvenile-onset multiple carboxylase deficiency
Parent terms: is a autosomal recessive disease; is a multiple carboxylase deficiency
Evidence codes: IAGP association of genotype and phenotype; IEA electronic annotation

Associated genes (1):
- BTD (biotinidase): implicated via orthology, IEA based on Btd (Mmu) | implicated, IAGP
